GO term: phosphatidylinositol-3,4-bisphosphate 4-phosphatase activity
Species: Xenopus tropicalis
Database: Gene Ontology annotations
Description: Catalysis of the reaction: 1-phosphatidyl-1D-myo-inositol 3,4-bisphosphate + H2O = 1-phosphatidyl-1D-myo-inositol 3-phosphate + phosphate.
Identifier: GO:0016316
Parent terms: is a phosphatidylinositol phosphate 4-phosphatase activity; is a phosphatidylinositol-3,4-bisphosphate phosphatase activity
Aspect: molecular function
Evidence codes: IBA biological aspect of ancestor; IEA electronic annotation

Genes annotated directly (2):
- inpp4b (inositol polyphosphate-4-phosphatase type II B): enables, IEA; IBA
- inpp4a (inositol polyphosphate-4-phosphatase type I A): enables, IEA; IBA
